Organism: Caenorhabditis elegans
Source: WormBase phenotype annotations

Genes whose perturbation gives this phenotype (96):
- bec-1 (Beclin homolog): (allele) WBPaper00050047
- npp-6 (NUP160 middle TPR domain-containing protein): (RNAi) WBPaper00031805
- sdz-27 (SKN-1 Dependent Zygotic transcript): (RNAi) WBPaper00031805
- ced-12 (Cell death abnormality protein 12): (allele) WBPaper00004897
- rme-8 (J domain-containing protein): (RNAi) WBPaper00031805
- rpoa-2 (DNA-directed RNA polymerase I subunit RPA2 homolog): (RNAi) WBPaper00031805
- arx-5 (putative actin-related protein 2/3 complex subunit 3): (RNAi) WBPaper00031805
- B0511.6 (ATP-dependent RNA helicase): (RNAi) WBPaper00031805
- nex-2 (Annexin): (RNAi) WBPaper00005874
- mcm-4 (DNA replication licensing factor mcm-4): (RNAi) WBPaper00031805
- pdr-1 (E3 ubiquitin-protein ligase parkin;RBR-type E3 ubiquitin transferase;Ubiquitin-like domain-containing protein): (allele) WBPaper00044989
- rab-7 (Ras-related protein Rab-7a): (RNAi) WBPaper00031805; (RNAi) WBPaper00036059
- ced-7 (ABC transporter ced-7;ABC transporter domain-containing protein): (allele) WBPaper00001438; (allele) WBPaper00038317
- F21F3.2 (Protein kinase domain-containing protein): (RNAi) WBPaper00031805
- tfg-1 (Protein tfg-1): (RNAi) WBPaper00031805
- unc-108 (Ras-related protein Rab-2): (allele) WBPaper00031470; (RNAi) WBPaper00031498
- ced-6 (Cell death protein 6): (allele) WBPaper00001438; (allele) WBPaper00035284; (allele) WBPaper00038317; 1 more
- F53F10.9: (allele) WBPaper00031470
- slcf-1 (MFS domain-containing protein): (RNAi) WBPaper00031805
- vha-15 (putative V-type proton ATPase subunit H 2): (RNAi) WBPaper00031805
- arx-6 (putative actin-related protein 2/3 complex subunit 4): (RNAi) WBPaper00032282
- atg-13 (Autophagy-related protein 13 homolog): (allele) WBPaper00041694
- rege-1 (Endoribonuclease rege-1): (RNAi) WBPaper00031805
- sys-1 (Beta-catenin homolog sys-1): (RNAi) WBPaper00031805
- nex-1 (Annexin): (RNAi) WBPaper00005874
- arx-3 (Actin-related protein 2/3 complex subunit): (RNAi) WBPaper00031805
- affl-2 (AF4/FMR2 C-terminal homology domain-containing protein): (RNAi) WBPaper00031805
- F49F1.5 (ShKT domain-containing protein): (RNAi) WBPaper00031805
- unc-51 (Serine/threonine-protein kinase unc-51): (allele) WBPaper00041694
- arx-2 (Actin-related protein 2): (RNAi) WBPaper00032282
- atg-2 (Autophagy-related protein 2): (allele) WBPaper00041694
- ced-3 (Cell death protein 3 subunit p17): (RNAi) WBPaper00031805
- jhdm-1 (JmjC domain-containing histone demethylation protein 1): (RNAi) WBPaper00031805
- hlh-11 (Helix-loop-helix protein 11): (RNAi) WBPaper00031805
- dyn-1 (Dynamin): (allele) WBPaper00038317; (RNAi) WBPaper00027659; (RNAi) WBPaper00031805
- C28A5.6 (Protein kinase domain-containing protein): (RNAi) WBPaper00031805
- pgrn-1 (Granulins domain-containing protein): (allele) WBPaper00038205
- ced-5 (Dedicator of cytokinesis protein 1): (allele) WBPaper00001438; (allele) WBPaper00038317; (RNAi) WBPaper00031805
- rab-5 (small monomeric GTPase): (RNAi) WBPaper00050047
- nhr-23 (Nuclear hormone receptor family member nhr-23): (RNAi) WBPaper00031805
- nuo-6 (NADH dehydrogenase): (RNAi) WBPaper00031805
- wip-1 (WH2 domain-containing protein): (RNAi) WBPaper00031805
- sel-15 (Protein kinase domain-containing protein): (RNAi) WBPaper00031805
- ptr-4 (SSD domain-containing protein): (RNAi) WBPaper00031805
- pri-2 (DNA primase large subunit): (RNAi) WBPaper00031805
- abi-1 (SH3 domain-containing protein): (RNAi) WBPaper00032282; (RNAi) WBPaper00033098; (RNAi) WBPaper00041856
- atg-3 (Ubiquitin-like-conjugating enzyme ATG3): (allele) WBPaper00041694
- F26E4.4 (DNA-directed RNA polymerase III subunit RPC4): (RNAi) WBPaper00031805
- spd-2 (Spindle-defective protein 2): (RNAi) WBPaper00031805
- jph-1 (Junctophilin-1): (RNAi) WBPaper00036041
- dlc-1 (Dynein light chain 1, cytoplasmic): (RNAi) WBPaper00031805
- ttr-37 (Transthyretin-like family protein): (RNAi) WBPaper00031805
- agef-1 (SEC7 domain-containing protein): (RNAi) WBPaper00031805
- sax-2 (MOR2-PAG1_N domain-containing protein;Protein furry C-terminal domain-containing protein): (RNAi) WBPaper00031805
- rpb-7 (DNA-directed RNA polymerase II subunit RPB7): (RNAi) WBPaper00031805
- adt-2 (A disintegrin and metalloproteinase with thrombospondin motifs adt-2;Peptidase M12B domain-containing protein): (RNAi) WBPaper00031805
- del-1 (Amiloride-sensitive sodium channel subunit alpha;Degenerin del-1): (RNAi) WBPaper00031805
- cyp-14A4 (CYtochrome P450 family): (RNAi) WBPaper00031805
- mtm-1 (Phosphatidylinositol-3,5-bisphosphate 3-phosphatase mtm-1): (RNAi) WBPaper00035284; (RNAi) WBPaper00040691
- glf-1 (Amine oxidase domain-containing protein): (RNAi) WBPaper00031805
- arx-7 (Actin-related protein 2/3 complex subunit 5): (RNAi) WBPaper00032282
- lpd-3 (Bridge-like lipid transfer protein family member 1 C-terminal domain-containing protein): (RNAi) WBPaper00031805
- rac-2 (Ras-related protein rac-2): (RNAi) WBPaper00005004
- ced-8 (Cell death abnormality protein 8): (allele) WBPaper00001438
- pcyt-1 (Putative choline-phosphate cytidylyltransferase;choline-phosphate cytidylyltransferase): (RNAi) WBPaper00031805
- scrm-1 (Phospholipid scramblase): (RNAi) WBPaper00036041
- unc-59 (Septin): (allele) WBPaper00050047; (RNAi) WBPaper00050047
- ced-10 (Ras-related protein ced-10): (allele) WBPaper00001438; (allele) WBPaper00038317; (allele) WB:WBVar00249632; 1 more
- stim-1 (Stromal interaction molecule 1): (RNAi) WBPaper00031805; (RNAi) WBPaper00033198
- vps-34 (Phosphatidylinositol 3-kinase catalytic subunit type 3): (allele) WBPaper00050047; (RNAi) WBPaper00031805
- rab-10 (Ras-related protein Rab-10): (RNAi) WBPaper00031805
- blmp-1 (B lymphocyte-induced maturation protein 1 homolog): (RNAi) WBPaper00031805
- W03C9.5 (PTK2): (RNAi) WBPaper00031805; (RNAi) WBPaper00036059
- atg-18 (Autophagy-related protein 18): (allele) WBPaper00041694
- gln-2 (putative glutamine synthetase): (RNAi) WBPaper00031805
- F53E2.2 (Actin-depolymerizing factor 1): (RNAi) WBPaper00043929
- ptpn-22 (Protein-tyrosine-phosphatase): (RNAi) WBPaper00031805
- vps-4 (vesicle-fusing ATPase): (RNAi) WBPaper00031805
- unc-87 (Protein unc-87): (RNAi) WBPaper00031805
- dld-1 (Dihydrolipoyl dehydrogenase, mitochondrial): (RNAi) WBPaper00031805
- nxt-1 (NTF2-related export protein): (RNAi) WBPaper00031805
- swd-2.2 (WD_REPEATS_REGION domain-containing protein): (RNAi) WBPaper00031805
- T19E7.24 (ncRNA): (allele) WBPaper00050047
- epg-8 (MRG domain-containing protein): (allele) WBPaper00041694
- egl-15 (Myoblast growth factor receptor egl-15;receptor protein-tyrosine kinase): (RNAi) WBPaper00031805
- R04D3.t5 (tRNA-Thr): (RNAi) WBPaper00031805
- atg-7 (Ubiquitin-like modifier-activating enzyme ATG7): (allele) WBPaper00041694
- ced-2 (Cell death abnormality protein 2;SH3 domain-containing protein): (allele) WBPaper00001438
- ced-1 (Cell death abnormality protein 1): (allele) WBPaper00001438; (RNAi) WBPaper00028398; (RNAi) WBPaper00031805
- ifd-2 (Intermediate filament protein ifd-2): (allele) WBPaper00004897
- sep-1 (Separin homolog sep-1): (RNAi) WBPaper00031805
- F25B5.6 (Putative folylpolyglutamate synthase): (RNAi) WBPaper00031805
- dyci-1 (WD_REPEATS_REGION domain-containing protein): (RNAi) WBPaper00031805
- kin-2 (cAMP-dependent protein kinase regulatory subunit): (RNAi) WBPaper00031805
- mir-8205 (ncRNA): (RNAi) WBPaper00050047
- cir-1 (CBF1-interacting co-repressor CIR N-terminal domain-containing protein): (RNAi) WBPaper00031805

Further genes annotated to more specific terms (26):
- apb-1 (AP complex subunit beta)
- C02C6.16
- ccz-1 (Vacuolar fusion protein CCZ1 homolog)
- cdl-1 (Histone RNA hairpin-binding protein)
- chc-1 (putative clathrin heavy chain 1)
- cup-5 (Polycystin cation channel PKD1/PKD2 domain-containing protein)
- epg-5 (Ectopic P granules protein 5)
- epg-6 (Ectopic P granules protein 6)
- epn-1 (ENTH domain-containing protein)
- ina-1 (Integrin alpha ina-1)
- lgg-1 (Protein lgg-1)
- lst-4 (PX domain-containing protein;Sorting nexin lst-4)
- nrf-5 (Nose resistant to fluoxetine protein 5)
- ocrl-1 (Rho-GAP domain-containing protein)
- pat-2 (Integrin alpha pat-2)
- pat-3 (Integrin beta pat-3)
- piki-1 (Phosphatidylinositol 3-kinase piki-1)
- sand-1 (Vacuolar fusion protein MON1 homolog)
- snx-6 (PX domain-containing protein;Sorting nexin/Vps5-like C-terminal domain-containing protein)
- tat-1 (Phospholipid-transporting ATPase tat-1)
- vps-11 (Vacuolar protein sorting-associated protein 11 homolog)
- vps-16 (Vacuolar protein sorting-associated protein 16 homolog)
- vps-18 (Vacuolar protein sorting-associated protein 18 homolog)
- vps-39 (CNH domain-containing protein;Vacuolar protein sorting-associated protein 39 homolog)
- Y110A7A.25
- Y41G9A.5 (Prion-like-(Q/N-rich)-domain-bearing protein)

Phenotype: engulfment variant
Any variation in the removal of a cell corpse, by a neighboring cell or a phagocyte compared to control.
Identifier: WBPhenotype:0000885
Parent terms: is a apoptosis variant
Child terms with annotated genes: engulfment failure by killer cell (25); cell corpse digestion variant (5); phagosome maturation defective (32); phagosome sealing defective (7)
